GO term: positive regulation of skeletal muscle fiber differentiation
Species: Mus musculus
Database: Gene Ontology annotations
Description: Any process that activates or increases the frequency, rate or extent of skeletal muscle fiber differentiation.
Identifier: GO:1902811
Synonyms: up regulation of skeletal muscle fiber differentiation; up-regulation of skeletal muscle fiber differentiation; upregulation of skeletal muscle fiber differentiation
Parent terms: is a positive regulation of myotube differentiation; is a regulation of skeletal muscle fiber differentiation; is a positive regulation of skeletal muscle cell differentiation
Regulates: positively regulates skeletal muscle fiber differentiation
Child terms with annotated genes: positive regulation of tongue muscle cell differentiation (2)
Aspect: biological process
Evidence codes: IMP mutant phenotype

Genes annotated directly (1):
- Rbm24 (RNA binding motif protein 24): involved in, IMP PMID:25313962

Further genes annotated to more specific terms (2):
Tbx1, Cyp26b1
